Organism: Homo sapiens
Source: Harmonizome dataset GAD Gene-Disease Associations
Set type: disease
Association: gene-disease associations curated from genetic association studies
Measurement: genetic association by data aggregation from genome-wide association and other genetic association studies

Genes (8):
FOLH1 RFC1 DHFR PEMT MTRR MTR MTHFD1 MTHFR

Set: folic acid deficiency
